Compound: L-168,049
Species: Homo sapiens
Database: Probes & Drugs

Targets (9):
- ALDH1A1 (aldehyde dehydrogenase 1 family member A1): biochemical pActivity 5.35
- ALOX15 (arachidonate 15-lipoxygenase): biochemical pActivity 4.6
- CYP3A4 (cytochrome P450 family 3 subfamily A member 4): biochemical pActivity 5.9
- GCGR (glucagon receptor): antagonist; biochemical pActivity 8.4; cellular pActivity 7.46
- HPGD (15-hydroxyprostaglandin dehydrogenase): biochemical pActivity 5.4
- HSD17B10 (hydroxysteroid 17-beta dehydrogenase 10): biochemical pActivity 5.5
- KDM4E (lysine demethylase 4E): biochemical pActivity 5.1
- MAPK14 (mitogen-activated protein kinase 14): biochemical pActivity 5.84
- MAPT (microtubule associated protein tau): biochemical pActivity 5.8
